GO term: thiamine transport
Species: Xenopus laevis
Database: Gene Ontology annotations
Description: The directed movement of thiamine into, out of or within a cell, or between cells, by means of some agent such as a transporter or pore. Thiamine is vitamin B1, a water soluble vitamin present in fresh vegetables and meats, especially liver.
Identifier: GO:0015888
Synonyms: thiamin transport; vitamin B1 transport
Parent terms: is a vitamin transport; is a nitrogen compound transport; is a sulfur compound transport
Aspect: biological process
Evidence codes: IEA electronic annotation

Genes annotated directly (1):
- slc19a2.S (solute carrier family 19 member 2 S homeolog): acts upstream of or within, IEA
